# SODIUM NITROPRUSSIDE

Organism: Homo sapiens
Source: DGIdb

Targets (5):
- GUCY1A1 (guanylate cyclase 1 soluble subunit alpha 1): activator; ChEMBL
- GUCY1A2 (guanylate cyclase 1 soluble subunit alpha 2): activator; ChEMBL
- GUCY1B1 (guanylate cyclase 1 soluble subunit beta 1): activator; ChEMBL
- GUCY1B2 (guanylate cyclase 1 soluble subunit beta 2 (pseudogene)): activator; ChEMBL
- UGCG (UDP-glucose ceramide glucosyltransferase): TTD
